# HP_SEROUS_RETINAL_DETACHMENT

Organism: Homo sapiens
Source: MSigDB 2026.2.Hs, Human Phenotype Ontology

Serous retinal detachment. A type of retinal detachment such that fluid is present in the subretinal space and separate the neurosensory retina from the retinal pigment epithelium. It is not associated with a full-thickness break nor a tractional component. Due to breakdown of outer blood-retina barrier or increased exudation from abnormal vasculature or defective outflow. [https://orcid.org/0000-0002-0736-9199, https://orcid.org/0000-0003-0986-4123]

Members (13):
- CFH (complement factor H)
- CFI (complement factor I)
- CTC1 (CST telomere replication complex component 1)
- DNMT3B (DNA methyltransferase 3 beta)
- DUX4 (double homeobox 4)
- DUX4L1 (double homeobox 4 like 1 (pseudogene))
- EFEMP1 (EGF-like fibulin extracellular matrix protein 1)
- FRG1 (FSHD region gene 1)
- IGFBP7 (insulin like growth factor binding protein 7)
- LRP5 (LDL receptor related protein 5)
- MAX (MYC associated transcriptional regulator X)
- SMCHD1 (structural maintenance of chromosomes flexible hinge domain containing 1)
- TINF2 (TERF1 interacting nuclear factor 2)

Exact source: HP:0012231
